Organism: Mus musculus
Source: Alliance of Genome Resources disease annotations
Evidence codes: IEA electronic annotation; TAS traceable author statement

Associated genes (2):
- Alx4 (aristaless-like homeobox 4): implicated, TAS (Alx4<Lst-2J>) PMID:25673119 | implicated via orthology, IEA based on ALX4 (Hsa)
- Msx2 (msh homeobox 2): implicated, TAS (Msx2<tm1Rilm>) PMID:10742104 | implicated via orthology, IEA based on MSX2 (Hsa)

Disease: parietal foramina
An inherited neural tube defect that is characterized by enlarged openings in the parietal bones of the skull, has material basis in mutation in the ALX4 gene or MSX2 gene.
Identifier: DOID:0060285
Synonyms: Caitlin marks; Catlin marks; Cranium Bifidum, Hereditary; Cranium Bifidum Occultum; Enlarged Parietal Foramina; foramina parietalia permagna
Parent terms: is a neural tube defect; is a Encephalocele
